Organism: Danio rerio
Source: Alliance of Genome Resources curated wild-type expression (part 2 of 2)
Aspect: zebrafish anatomy

Genes expressed here, continued:
- nr1d2a: (Larval:Protruding-mouth, RNA in situ); (Larval:Day 5, RNA in situ)
- nr1d2b: (Larval:Protruding-mouth, RNA in situ)
- nr1d4a: (Larval:Day 5, RNA in situ)
- nr1d4b: (Pharyngula:High-pec, RNA in situ); (Hatching:Long-pec, RNA in situ); 1 more
- nr1h3: (Adult, RNA in situ)
- nr2e3: (Hatching:Long-pec, RNA in situ) PMID:22540019; (Hatching:Long-pec, RNA in situ) PMID:23747542
- nr2f1b: (Larval:Protruding-mouth, RNA in situ)
- nr2f5: (Larval:Protruding-mouth, RNA in situ)
- nr2f6a (nuclear receptor subfamily 2, group F, member 6a): (Pharyngula:High-pec, RNA in situ); (Hatching:Long-pec, RNA in situ)
- nr3c1: (Larval:Days 7-13, RNA in situ) PMID:24068988
- nr4a2a: (Larval:Day 4, RNA in situ) PMID:18053265; (Larval:Protruding-mouth, RNA in situ) PMID:18053265
- nr4a2b: (Hatching:Long-pec, RNA in situ); (Larval:Protruding-mouth, RNA in situ); 5 more
- nrip1b (nuclear receptor interacting protein 1b): (Larval:Day 5, RNA in situ)
- nrp2b: (Hatching:Long-pec, RNA in situ); (Pharyngula:High-pec, RNA in situ)
- ntf3: (Larval:Protruding-mouth, RNA in situ) PMID:29322524
- ntrk1: (Adult, RNA in situ) PMID:35330834
- ntrk2a: (Larval:Day 6, RNA in situ) PMID:7781913
- ntrk2b: (Larval:Day 6, RNA in situ) PMID:7781913
- ntrk3a: (Larval:Day 6, RNA in situ) PMID:7781913
- nyx: (Larval:Protruding-mouth, RNA in situ) PMID:17004930; (Larval:Day 5, RNA in situ) PMID:17004930; 3 more
- olfm2a: (Pharyngula:High-pec, RNA in situ); (Hatching:Pec-fin, RNA in situ) PMID:18037275; 2 more
- ompa: (Adult, RNA in situ) PMID:26555542
- opcml: (Larval:Day 5, RNA in situ) PMID:38540422; (Larval:Day 5, RNA in situ)
- opn4.1: (Larval:Protruding-mouth, RNA in situ) PMID:21966429; (Larval:Day 5, RNA in situ) PMID:21966429; 1 more
- opn4a: (Larval:Day 4, RNA in situ) PMID:21966429; (Larval:Protruding-mouth, RNA in situ) PMID:21966429; 1 more
- opn4b: (Larval:Protruding-mouth, RNA in situ) PMID:21966429; (Larval:Day 4, RNA in situ) PMID:21966429; 1 more
- opn4xb: (Larval:Protruding-mouth, RNA in situ) PMID:21966429; (Larval:Day 5, RNA in situ) PMID:21966429; 1 more
- opn5: (Adult, RNA in situ) PMID:27167972
- opn6a: (Adult, RNA in situ) PMID:26450929
- opn6b: (Adult, RNA in situ) PMID:26450929
- opn7a: (Adult, RNA in situ) PMID:26450929
- opn7b: (Adult, RNA in situ) PMID:26450929
- opn7c: (Adult, RNA in situ) PMID:26450929
- opn7d: (Adult, RNA in situ) PMID:26450929
- opn8a: (Adult, RNA in situ) PMID:26450929
- opn8b: (Adult, RNA in situ) PMID:26450929
- opn8c: (Adult, RNA in situ) PMID:26450929
- opn9 (opsin 9): (Adult, RNA in situ) PMID:26450929
- optn: (Larval:Day 4, RNA in situ) PMID:25329564
- otx2b: (Hatching:Long-pec, RNA in situ) PMID:23326364; (Larval:Protruding-mouth, RNA in situ) PMID:20860823
- otx5: (Hatching:Long-pec, RNA in situ) PMID:17070801; (Larval:Protruding-mouth, RNA in situ) PMID:15918170; 1 more
- pacsin3: (Pharyngula:High-pec, RNA in situ); (Hatching:Long-pec, RNA in situ)
- panx1b: (Adult, immunohistochemistry) PMID:24194896
- pard3ba: (Pharyngula:High-pec, RNA in situ); (Hatching:Long-pec, RNA in situ)
- pax6a: (Larval:Protruding-mouth, RNA in situ) PMID:18816851; (Larval:Protruding-mouth, RNA in situ) PMID:1352238; 9 more
- pax6b: (Adult, RNA in situ) PMID:25692557; (Hatching:Long-pec, RNA in situ) PMID:20108322; 3 more
- pbx1a: (Hatching:Long-pec, RNA in situ) PMID:21756345
- pcbp3: (Hatching:Long-pec, RNA in situ); (Pharyngula:High-pec, RNA in situ)
- pcdh17: (Larval:Protruding-mouth, RNA in situ) PMID:19616130; (Larval:Day 5, RNA in situ) PMID:19449025; 1 more
- pcdh1a: (Larval:Day 4, RNA in situ) PMID:22001682
- pcdh1b: (Larval:Day 4, RNA in situ) PMID:22001682
- pcdh7a: (Larval:Day 4, RNA in situ) PMID:22001682
- pcdh7b: (Larval:Day 4, RNA in situ) PMID:22001682
- pcdh9: (Larval:Day 4, RNA in situ) PMID:22001682
- pcna (proliferating cell nuclear antigen): (Adult, immunohistochemistry) PMID:20071673
- pcp4a: (Larval:Day 5, RNA in situ) PMID:16506201
- pdlim1: (Hatching:Long-pec, RNA in situ) PMID:17045553
- pdlim2: (Hatching:Long-pec, RNA in situ) PMID:17045553
- pdlim3a: (Hatching:Long-pec, RNA in situ) PMID:17045553
- pdlim4: (Hatching:Long-pec, RNA in situ) PMID:17045553
- pdzd7a: (Larval:Day 5, immunohistochemistry) PMID:20440071
- per1b: (Larval:Day 5, immunohistochemistry) PMID:25673850
- pik3ip1: (Larval:Day 5, RNA in situ)
- pikfyve: (Larval:Day 5, RNA in situ) PMID:18558518; (Larval:Protruding-mouth, RNA in situ) PMID:18558518; 1 more
- pim1: (Larval:Day 5, RNA in situ) PMID:23300608; (Larval:Day 5, immunohistochemistry) PMID:23300608; 2 more
- pitx2: (Adult, RNA in situ) PMID:25692557
- plppr2a: (Pharyngula:High-pec, RNA in situ); (Hatching:Long-pec, RNA in situ)
- plxna2: (Larval:Protruding-mouth, RNA in situ) PMID:24917502; (Larval:Protruding-mouth, RNA in situ) PMID:29107805
- pou3f3a: (Adult, RNA in situ) PMID:9507055
- pou3f3b: (Hatching:Long-pec, RNA in situ) PMID:16603149; (Pharyngula:High-pec, RNA in situ) PMID:16603149; 1 more
- pou4f1 (POU class 4 homeobox 1): (Adult, immunohistochemistry) PMID:36077382
- ppdpfb: (Larval:Day 5, RNA in situ); (Hatching:Long-pec, RNA in situ); 1 more
- ppp3cb: (Larval:Day 5, RNA in situ)
- prickle1a: (Larval:Protruding-mouth, RNA in situ) PMID:23324328
- prickle1b: (Pharyngula:Prim-25, RNA in situ) PMID:16603149
- prickle2b: (Larval:Protruding-mouth, RNA in situ) PMID:24938409
- prkacaa: (Larval:Protruding-mouth, RNA in situ) PMID:30468770
- prkacab: (Larval:Protruding-mouth, RNA in situ) PMID:30468770; (Hatching:Long-pec, RNA in situ) PMID:30468770
- prkacba: (Larval:Protruding-mouth, RNA in situ) PMID:30468770
- prkacbb: (Larval:Protruding-mouth, RNA in situ) PMID:30468770
- prkcaa: (Larval:Protruding-mouth, RNA in situ) PMID:29341136; (Larval:Day 5, RNA in situ); 1 more
- prkcab: (Larval:Day 5, RNA in situ) PMID:29341136; (Larval:Protruding-mouth, RNA in situ) PMID:29341136
- prkcbb: (Larval:Protruding-mouth, immunohistochemistry) PMID:18667622; (Larval:Protruding-mouth, RNA in situ) PMID:37227126
- prl2: (Adult, immunohistochemistry) PMID:19584915; (Adult, RNA in situ) PMID:19584915
- prom1a: (Adult, RNA in situ) PMID:21407811
- prom1b: (Adult, RNA in situ) PMID:21407811; (Pharyngula:High-pec, RNA in situ); 1 more
- prox1a: (Larval:Days 7-13, RNA in situ) PMID:18331627
- prph: (Hatching:Long-pec, RNA in situ) PMID:30165106; (Larval:Protruding-mouth, RNA in situ) PMID:30165106; 1 more
- prr12a: (Larval:Protruding-mouth, RNA in situ) PMID:38674426
- prr12b: (Larval:Protruding-mouth, RNA in situ) PMID:38674426
- prune2: (Larval:Day 5, RNA in situ) PMID:28300657; (Larval:Day 4, RNA in situ) PMID:28300657; 1 more
- ptbp2b: (Hatching:Long-pec, RNA in situ); (Pharyngula:High-pec, RNA in situ); 2 more
- ptf1a: (Hatching:Long-pec, RNA in situ) PMID:23035102; (Pharyngula:High-pec, RNA in situ) PMID:23035102; 4 more
- ptpn12: (Pharyngula:High-pec, RNA in situ); (Hatching:Long-pec, RNA in situ)
- ptprk: (Pharyngula:High-pec, RNA in situ); (Hatching:Long-pec, RNA in situ)
- ptprn2l: (Larval:Protruding-mouth, RNA in situ) PMID:16603149
- rab11bb: (Pharyngula:High-pec, RNA in situ); (Hatching:Long-pec, RNA in situ)
- rab11fip4a (RAB11 family interacting protein 4 (class II) a): (Hatching:Long-pec, RNA in situ) PMID:16457799; (Larval:Day 4, RNA in situ) PMID:16457799; 2 more
- rab18a: (Larval:Protruding-mouth, RNA in situ) PMID:21473985
- rab18b: (Larval:Protruding-mouth, RNA in situ) PMID:21473985
- raph1b: (Hatching:Long-pec, RNA in situ); (Pharyngula:High-pec, RNA in situ)
- raraa: (Larval:Protruding-mouth, RNA in situ); (Hatching:Long-pec, RNA in situ); 1 more
- rarab: (Hatching:Long-pec, RNA in situ); (Larval:Protruding-mouth, RNA in situ); 1 more
- rasgef1ba: (Larval:Day 5, RNA in situ) PMID:17239665
- rax: (Pharyngula:Prim-25, RNA in situ) PMID:10473141; (Hatching:Long-pec, RNA in situ) PMID:10473141; 2 more
- rbp3: (Larval:Day 4, RNA in situ) PMID:17200656
- rcan3: (Larval:Day 5, RNA in situ)
- rem1: (Hatching:Long-pec, RNA in situ); (Pharyngula:High-pec, RNA in situ); 1 more
- rgs8: (Larval:Day 5, RNA in situ)
- rhbg: (Larval:Day 5, RNA in situ)
- rlbp1a: (Hatching:Long-pec, RNA in situ) PMID:21756345
- rnd1a: (Hatching:Long-pec, RNA in situ); (Pharyngula:High-pec, RNA in situ)
- rogdi: (Larval:Day 5, RNA in situ)
- roraa: (Pharyngula:High-pec, RNA in situ); (Larval:Protruding-mouth, RNA in situ); 3 more
- rorab: (Pharyngula:High-pec, RNA in situ); (Larval:Day 5, RNA in situ); 2 more
- rorb: (Larval:Protruding-mouth, RNA in situ) PMID:17997606
- rorcb: (Pharyngula:High-pec, RNA in situ); (Larval:Protruding-mouth, RNA in situ); 1 more
- rpe65c: (Adult, immunohistochemistry) PMID:21676174
- rs1a: (Hatching:Long-pec, RNA in situ) PMID:19210963; (Larval:Protruding-mouth, RNA in situ) PMID:19210963
- rsl24d1: (Hatching:Long-pec, RNA in situ) PMID:26420894
- rtn3: (Larval:Day 5, RNA in situ)
- rundc3ab: (Hatching:Long-pec, RNA in situ); (Pharyngula:High-pec, RNA in situ)
- rx1: (Larval:Protruding-mouth, RNA in situ) PMID:11180949; (Larval:Protruding-mouth, RNA in situ) PMID:18816851
- rx2: (Larval:Protruding-mouth, RNA in situ) PMID:18816851; (Larval:Protruding-mouth, RNA in situ) PMID:19210961
- rxraa: (Larval:Protruding-mouth, RNA in situ)
- rxrab: (Larval:Protruding-mouth, RNA in situ)
- rxrga: (Larval:Protruding-mouth, RNA in situ); (Juvenile:Days 30-44, RNA in situ) PMID:29422031
- rxrgb: (Juvenile:Days 30-44, RNA in situ) PMID:29422031
- sb:cb429: (Pharyngula:Prim-15, RNA in situ); (Pharyngula:Prim-25, RNA in situ)
- sbno1: (Larval:Protruding-mouth, RNA in situ) PMID:20503374
- sbno2a: (Larval:Protruding-mouth, RNA in situ) PMID:20503374
- scamp5a: (Larval:Day 5, RNA in situ)
- scn1lab: (Larval:Protruding-mouth, RNA in situ) PMID:20484654
- scn8aa: (Larval:Protruding-mouth, RNA in situ) PMID:18729213
- sdk1a: (Larval:Protruding-mouth, RNA in situ) PMID:30078982; (Larval:Day 4, RNA in situ) PMID:30078982; 1 more
- sdk1b: (Hatching:Long-pec, RNA in situ) PMID:30078982; (Larval:Day 4, RNA in situ) PMID:30078982; 1 more
- sdk2a: (Hatching:Long-pec, RNA in situ) PMID:30078982; (Larval:Protruding-mouth, RNA in situ) PMID:30078982; 1 more
- sdk2b: (Hatching:Long-pec, RNA in situ) PMID:30078982; (Larval:Day 4, RNA in situ) PMID:30078982; 1 more
- sema3aa: (Larval:Protruding-mouth, RNA in situ) PMID:17879313
- sema3fa: (Larval:Days 7-13, RNA in situ) PMID:33595613; (Larval:Protruding-mouth, RNA in situ) PMID:33595613; 1 more
- septin3: (Larval:Day 4, RNA in situ) PMID:28261064
- septin5b: (Larval:Day 4, RNA in situ) PMID:28261064
- septin6: (Pharyngula:Prim-15, RNA in situ) PMID:24469395
- serpine3: (Adult, RNA in situ) PMID:35727138
- sestd1: (Pharyngula:High-pec, RNA in situ); (Hatching:Long-pec, RNA in situ)
- sgce: (Pharyngula:High-pec, RNA in situ); (Hatching:Long-pec, RNA in situ)
- sh2b1: (Larval:Day 5, RNA in situ) PMID:40915553; (Larval:Day 4, RNA in situ) PMID:40915553
- sh2b2: (Larval:Protruding-mouth, RNA in situ) PMID:40915553; (Larval:Day 5, RNA in situ) PMID:40915553; 1 more
- si:ch211-246i5.4: (Adult, RNA in situ) PMID:25485542
- six3a: (Hatching:Long-pec, RNA in situ) PMID:19584915
- six3b: (Hatching:Long-pec, RNA in situ) PMID:16603149; (Hatching:Long-pec, RNA in situ); 1 more
- slc12a7b: (Hatching:Long-pec, RNA in situ) PMID:16603149
- slc1a2a: (Larval:Day 5, RNA in situ) PMID:28612046; (Adult, RNA in situ) PMID:28612046
- slc1a2b: (Larval:Day 5, RNA in situ) PMID:28612046; (Adult, RNA in situ) PMID:28612046; 1 more
- slc24a4a: (Larval:Day 5, RNA in situ)
- slc2a3a: (Larval:Day 5, RNA in situ) PMID:31507372
- slc43a2b: (Larval:Day 5, RNA in situ)
- slc4a4a: (Larval:Protruding-mouth, RNA in situ) PMID:19625604
- slc6a4b (solute carrier family 6 member 4b): (Hatching:Pec-fin, RNA in situ) PMID:16498236
- slc6a8: (Adult, RNA in situ) PMID:20409172
- slit1b: (Larval:Protruding-mouth, RNA in situ) PMID:17640525
- slit2: (Larval:Protruding-mouth, RNA in situ) PMID:33994352; (Hatching:Long-pec, RNA in situ) PMID:33994352; 1 more
- slitrk1: (Larval:Protruding-mouth, RNA in situ) PMID:24123428
- slitrk2: (Larval:Protruding-mouth, RNA in situ) PMID:24123428
- slitrk3b: (Larval:Protruding-mouth, RNA in situ) PMID:24123428
- slitrk5a: (Larval:Protruding-mouth, RNA in situ) PMID:24123428
- slitrk6: (Larval:Protruding-mouth, RNA in situ) PMID:24123428
- slmapb: (Larval:Day 5, RNA in situ)
- smarca4a: (Hatching:Pec-fin, RNA in situ) PMID:12748389
- snap25a: (Pharyngula:Prim-25, RNA in situ); (Hatching:Long-pec, RNA in situ); 3 more
- sncgb (synuclein, gamma b (breast cancer-specific protein 1)): (Larval:Protruding-mouth, immunohistochemistry) PMID:19235732
- socs1a: (Larval:Day 5, RNA in situ) PMID:23300608; (Larval:Days 7-13, immunohistochemistry) PMID:23300608
- socs3a (suppressor of cytokine signaling 3a): (Larval:Days 7-13, immunohistochemistry) PMID:23300608; (Larval:Day 5, RNA in situ) PMID:23300608
- sox11a: (Larval:Protruding-mouth, RNA in situ) PMID:25010521; (Hatching:Long-pec, RNA in situ) PMID:25010521
- sox2 (SRY-box transcription factor 2): (Hatching:Long-pec, RNA in situ) PMID:16603149; (Larval:Day 5, RNA in situ) PMID:38363811; 2 more
- sox4a: (Larval:Protruding-mouth, RNA in situ) PMID:25557621; (Larval:Protruding-mouth, RNA in situ) PMID:19210963; 1 more
- sox4b (SRY-box transcription factor 4b): (Larval:Protruding-mouth, RNA in situ) PMID:25557621; (Hatching:Long-pec, RNA in situ) PMID:25557621
- sox9a: (Hatching:Pec-fin, RNA in situ) PMID:19210963
- spg11: (Hatching:Long-pec, RNA in situ) PMID:30165106; (Larval:Day 4, RNA in situ) PMID:30165106; 1 more
- srrm4: (Hatching:Long-pec, RNA in situ); (Pharyngula:High-pec, RNA in situ)
- srsf5a: (Larval:Protruding-mouth, RNA in situ) PMID:28934490
- st6gal2b: (Larval:Day 5, RNA in situ) PMID:20855889
- stat3 (signal transducer and activator of transcription 3 (acute-phase response factor)): (Larval:Day 5, RNA in situ) PMID:23300608; (Larval:Days 7-13, immunohistochemistry) PMID:23300608
- stx1b: (Pharyngula:High-pec, RNA in situ); (Hatching:Long-pec, RNA in situ)
- sv2bb: (Hatching:Long-pec, RNA in situ) PMID:21756345
- syn2a: (Larval:Protruding-mouth, RNA in situ) PMID:25239370
- syn2b: (Larval:Protruding-mouth, RNA in situ) PMID:25239370
- syn3: (Larval:Protruding-mouth, RNA in situ) PMID:25239370
- syt1a: (Adult, RNA in situ) PMID:34468021
- syt2b: (Adult, RNA in situ) PMID:34468021
- syt5a: (Adult, RNA in situ) PMID:34468021
- syt7a: (Adult, RNA in situ) PMID:34468021
- syt7b: (Adult, RNA in situ) PMID:34468021
- tbc1d10aa: (Larval:Days 7-13, RNA in situ) PMID:34843939
- tbc1d10b: (Larval:Days 7-13, RNA in situ) PMID:34843939
- tbc1d10c: (Larval:Day 5, RNA in situ) PMID:34843939; (Larval:Days 7-13, RNA in situ) PMID:34843939
- tbl3: (Larval:Protruding-mouth, RNA in situ) PMID:22659140
- tbx2b: (Hatching:Long-pec, RNA in situ); (Pharyngula:High-pec, RNA in situ); 1 more
- tcf4: (Larval:Protruding-mouth, RNA in situ) PMID:17478476
- tenm3: (Larval:Day 5, RNA in situ) PMID:24183672; (Larval:Protruding-mouth, RNA in situ) PMID:24183672; 2 more
- tert: (Adult, immunohistochemistry) PMID:18157659
- tet2: (Larval:Protruding-mouth, RNA in situ) PMID:28926578; (Hatching:Long-pec, RNA in situ) PMID:28926578
- tet3: (Larval:Protruding-mouth, RNA in situ) PMID:28926578; (Hatching:Long-pec, RNA in situ) PMID:28926578
- tfap2a: (Hatching:Long-pec, RNA in situ) PMID:21756345; (Hatching:Long-pec, RNA in situ) PMID:20943708; 1 more
- tfap2b: (Hatching:Pec-fin, RNA in situ) PMID:16603149; (Pharyngula:Prim-25, RNA in situ) PMID:16603149; 3 more
- tgif1 (TGFB-induced factor homeobox 1): (Adult, immunohistochemistry) PMID:23918319
- th: (Larval:Protruding-mouth, immunohistochemistry) PMID:18839395; (Larval:Protruding-mouth, RNA in situ) PMID:17024299
- tia1 (TIA1 cytotoxic granule-associated RNA binding protein): (Larval:Day 4, RNA in situ) PMID:30165106
- tjp1a: (Larval:Day 4, RNA in situ) PMID:17632043
- tjp1b: (Larval:Day 4, RNA in situ) PMID:17632043
- tjp2a: (Larval:Day 4, RNA in situ) PMID:17632043
- tjp2b (tight junction protein 2b (zona occludens 2)): (Larval:Day 4, RNA in situ) PMID:17632043
- tjp3 (tight junction protein 3): (Larval:Day 4, RNA in situ) PMID:17632043
- tmem59l: (Pharyngula:High-pec, RNA in situ); (Hatching:Long-pec, RNA in situ)
- tmem86a: (Hatching:Long-pec, RNA in situ); (Pharyngula:High-pec, RNA in situ)
- tnfaip8l3: (Larval:Protruding-mouth, RNA in situ) PMID:16603149
- toporsa: (Larval:Day 4, immunohistochemistry) PMID:21159800
- tp53inp1: (Hatching:Pec-fin, RNA in situ) PMID:16603149
- trpc1: (Hatching:Long-pec, RNA in situ) PMID:24038627; (Larval:Protruding-mouth, RNA in situ) PMID:24038627; 1 more
- trpc5a: (Larval:Day 5, RNA in situ) PMID:24038627; (Larval:Protruding-mouth, RNA in situ) PMID:24038627
- trpc5b: (Larval:Protruding-mouth, RNA in situ) PMID:24038627; (Larval:Day 5, RNA in situ) PMID:24038627
- trpm1a: (Adult, RNA in situ) PMID:39475940; (Larval:Day 5, RNA in situ) PMID:23908157; 1 more
- trpm1b: (Larval:Day 5, RNA in situ) PMID:23908157; (Larval:Protruding-mouth, RNA in situ) PMID:23908157; 1 more
- trpv4 (transient receptor potential cation channel, subfamily V, member 4): (Larval:Protruding-mouth, immunohistochemistry) PMID:22298338; (Larval:Days 7-13, immunohistochemistry) PMID:22298338; 1 more
- tshz2: (Hatching:Long-pec, RNA in situ) PMID:20108322
- ttyh2: (Hatching:Long-pec, RNA in situ); (Pharyngula:Prim-15, RNA in situ); 2 more
- tuba1b: (Hatching:Long-pec, RNA in situ) PMID:16784739
- tuba8l3: (Larval:Days 21-29, RNA in situ) PMID:20692250
- unc119a1: (Larval:Day 4, RNA in situ) PMID:31055152
- unc13c: (Hatching:Long-pec, RNA in situ); (Pharyngula:High-pec, RNA in situ)
- ush1c: (Larval:Day 5, RNA in situ) PMID:21757509
- valopb: (Larval:Day 4, RNA in situ) PMID:18036148
- vcp: (Larval:Day 4, RNA in situ) PMID:30165106; (Larval:Protruding-mouth, RNA in situ) PMID:30165106
- vim: (Larval:Day 5, immunohistochemistry) PMID:37141637
- vsx1: (Pharyngula:Prim-25, RNA in situ) PMID:9368856; (Larval:Day 5, RNA in situ); 7 more
- vsx2: (Hatching:Long-pec, RNA in situ) PMID:9368856; (Larval:Protruding-mouth, RNA in situ) PMID:37227126; 2 more
- waslb: (Larval:Day 5, RNA in situ)
- zc4h2: (Hatching:Long-pec, RNA in situ); (Pharyngula:High-pec, RNA in situ)
- zdhhc8b: (Pharyngula:High-pec, RNA in situ); (Hatching:Long-pec, RNA in situ)
- zgc:165604: (Larval:Day 5, RNA in situ)
- zmat4a: (Pharyngula:High-pec, RNA in situ); (Hatching:Long-pec, RNA in situ); 1 more
- znf488: (Hatching:Long-pec, RNA in situ); (Pharyngula:High-pec, RNA in situ)

Further genes annotated to more specific terms (63):
atp1b3b, brd2a, cahz, cdh4, chata, chrna6, dab1b, dyrk1aa, dyrk1ab, elavl3, ezh2, fundc1, gjd2a, gjd2b, glula, gnb1b, hepacama, hes1, htr1aa, lhx2b, lmx1ba, lmx1bb, lrp8, lzts2a, mab21l1,
mirlet7f, mmp2, myh10, nbeaa, notch1a, notch1b, notch3, npy, nup62l, opn4xa, pak1, panx1a, pkd1b, pkd1l1, pkd1l2a, pkd1l2b, pkd2l1, plppr1, prdm13, pthlha, ptmaa, ptmab, ran, rbpms2a, rbpms2b,
rxfp2l, sb:cb8, scrt1a, siah2l, slc17a7a, src, stil, tenm4, tgfb3, tmtops2a, top2b, tph1a, ywhag1

Structure: retinal inner nuclear layer
Retinal layer that contains the interneurons, the horizontal, bipolar and amacrine cells.
Identifier: ZFA:0000119
Synonyms: inner nuclear layer; intermediate cell layer
Parent terms: is a anatomical entity; is a portion of tissue; part of retinal neural layer
Child terms with annotated genes: bipolar neuron (38); amacrine cell (91); Muller cell (33); horizontal cell (23)
